Organism: Homo sapiens
Source: Gene Ontology annotations
Aspect: biological process
Evidence codes: IEA electronic annotation; ISS sequence or structural similarity

Genes annotated directly (1):
- HAND1 (heart and neural crest derivatives expressed 1): involved in, ISS

Genes annotated directly: involved in, ISS; IEA (4):
PLK4, SOX15, E2F8, E2F7

GO term: trophoblast giant cell differentiation
The process in which a relatively unspecialized cell acquires specialized features of a trophoblast giant cell of the placenta. Trophoblast giant cells are the cell of the placenta that line the maternal decidua.
Identifier: GO:0060707
Parent terms: is a cell differentiation involved in embryonic placenta development
